# Cmgc kinases (CMGC)

Organism: Drosophila melanogaster
Source: FlyBase gene groups

Glycogen synthase 3-like kinases (GSK) (3):
gskt Pk34A sgg

Serine-arginine protein kinases (SRPK) (3):
- CG8565 (uncharacterized protein)
- SRPK (SR Protein Kinase)
- Srpk79D (Serine-arginine protein kinase at 79D)

Cyclin dependent kinases (CDK) (13):
Cdk5 Pitslre Cdk7 Cdk2 CG7236 Eip63E CG6800 Cdk12 Cdk4 Cdk8 Cdk1 Cdk9 Cdc2rk

Dual specificity tyrosine-phosphorylation regulated kinases (DYRK) (5):
Dyrk3 Prp4k Dyrk2 mnb Hipk

Mitogen activated protein kinases (MAPK) (7):
- bsk (basket)
- Erk7 (Extracellularly regulated kinase 7)
- nmo (nemo)
- p38a (p38a MAP kinase)
- p38b (p38b MAP kinase)
- p38c (p38c MAP kinase)
- rl (rolled)

Unclassified cmgc kinases (CMGC-U) (3):
CG42366, CkIIalpha, Doa

Identifier: FBgg0000226
Parent terms: subgroup of Protein kinases (PK)
Child terms with annotated genes: Glycogen synthase 3-like kinases (GSK) (3); Serine-arginine protein kinases (SRPK) (3); Cyclin dependent kinases (CDK) (13); Dual specificity tyrosine-phosphorylation regulated kinases (DYRK) (5); Mitogen activated protein kinases (MAPK) (7); Unclassified cmgc kinases (CMGC-U) (3)
